Macrophage, Embryo
Homo sapiens, CellMarker 2.0

Cell Ontology: CL:0000235
Papers: Characterization and generation of human definitive multipotent hematopoietic stem/progenitor cells. Cell discovery 2020 (PMID 33298886) | Epithelial-Macrophage Crosstalk Initiates Sterile Inflammation in Embryonic Skin. Frontiers in immunology 2021 (PMID 34721382)
Tissue: Embryo
Condition: normal

Marker genes (3):
- CD14 (CD14 molecule): experiment (PMID 33298886)
- CD68 (CD68 molecule): experiment (PMID 33298886)
- F4/80: experiment (PMID 34721382)
